Organism: Rattus norvegicus
Source: Alliance of Genome Resources disease annotations
Evidence codes: IEA electronic annotation

Associated genes (1):
- Mpz (myelin protein zero): implicated via orthology, IEA based on MPZ (Hsa)

Disease: Charcot-Marie-Tooth disease type 2I
A Charcot-Marie-Tooth disease type 2 that has material basis in heterozygous mutation in the myelin protein-zero gene (MPZ) on chromosome 1q23.
Identifier: DOID:0110158
Synonyms: Charcot-Marie-Tooth disease, axonal, autosomal dominant, type 2I; Charcot-Marie-Tooth disease, axonal, type 2I; Charcot-Marie-Tooth neuropathy, axonal, type 2I; Charcot-Marie-Tooth neuropathy, type 2I; CMT 2I; CMT2I
Parent terms: is a Charcot-Marie-Tooth disease type 2; is a autosomal dominant disease
